Disease: congenital disorder of glycosylation type IIf
Species: Rattus norvegicus
Database: Rat Genome Database disease ontology annotations
Description: A congenital disorder of glycosylation type II that has material basis in an autosomal recessive mutation of the SLC35A1 gene on chromosome 6q15.
Identifier: DOID:0070258
Synonyms: carbohydrate deficient glycoprotein syndrome type IIf; CDG2F; CDG IIF; CDGIIF; CMP-sialic acid transporter deficiency; congenital disorder of glycosylation type 2F
Parent terms: is a congenital disorder of glycosylation type II; is a autosomal recessive disease
Evidence codes: ISO sequence orthology

Genes annotated directly (1):
- Slc35a1 (solute carrier family 35 member A1): ISO from CTD; ISO from OMIM; ISO from ClinVar PMID:24033266
